Organism: Homo sapiens
Source: Harmonizome dataset HMDB Metabolites of Enzymes
Set type: metabolite
Association: protein-metabolite associations by manual literature curation
Measurement: association by literature curation

Genes (34):
- APOA1 (apolipoprotein A1)
- APOA4 (apolipoprotein A4)
- APOA5 (apolipoprotein A5)
- APOB (apolipoprotein B)
- APOC3 (apolipoprotein C3)
- APOE (apolipoprotein E)
- CD36 (CD36 molecule (CD36 blood group))
- CEL (carboxyl ester lipase)
- CES1 (carboxylesterase 1)
- CETP (cholesteryl ester transfer protein)
- CPT1A (carnitine palmitoyltransferase 1A)
- CPT1B (carnitine palmitoyltransferase 1B)
- CPT2 (carnitine palmitoyltransferase 2)
- DGAT1 (diacylglycerol O-acyltransferase 1)
- DGAT2 (diacylglycerol O-acyltransferase 2)
- LIPA (lipase A, lysosomal acid type)
- LIPC (lipase C, hepatic type)
- LIPE (lipase E, hormone sensitive type)
- LIPF (lipase F, gastric type)
- LIPG (lipase G, endothelial type)
- LPL (lipoprotein lipase)
- MGLL (monoglyceride lipase)
- MOGAT1 (monoacylglycerol O-acyltransferase 1)
- MOGAT2 (monoacylglycerol O-acyltransferase 2)
- MOGAT3 (monoacylglycerol O-acyltransferase 3)
- MTTP (microsomal triglyceride transfer protein)
- P4HB (prolyl 4-hydroxylase subunit beta)
- PLB1 (phospholipase B1)
- PNLIP (pancreatic lipase)
- PNLIPRP1 (pancreatic lipase related protein 1)
- PNLIPRP2 (pancreatic lipase related protein 2 (gene/pseudogene))
- PNPLA3 (patatin like domain 3, 1-acylglycerol-3-phosphate O-acyltransferase)
- PNPLA4 (patatin like domain 4, phospholipase and triacylglycerol lipase)
- SLC27A1 (solute carrier family 27 member 1)

Set: TG(18:1(11Z)/20:4(5Z,8Z,11Z,14Z)/22:5(4Z,7Z,10Z,13Z,16Z))
Link: http://www.hmdb.ca/metabolites/HMDB49484
